Organism: Homo sapiens
Source: Harmonizome dataset DisGeNET Gene-Disease Associations
Set type: disease
Association: gene-disease associations curated from genetic association studies
Measurement: genetic association by data aggregation from genome-wide association and other genetic association studies

Genes (964):
A2M, ABCB1, ABCC1, ABCC3, ACHE, ACKR3, ACSL5, ACTB, ACTN1, ACTN4, ACVR1, ADAM12, ADAMTS1, ADAMTS13, ADAR, ADARB1, ADARB2, ADCY1, ADGRG1, ADH1A, ADH1B, ADH1C, ADH4, ADH6, ADK,
ADM, ADRB2, AGT, AHSA1, AHSG, AIF1, AIFM1, AIM2, AIMP2, AKAP12, AKR1A1, AKR1B1, AKR1C3, AKR7A2, AKT1, AKT2, AKT3, ALDH1L1, ALK, ALOX5, AMPD1, ANG, ANGPT1, ANGPT2, ANKRD1,
ANPEP, ANXA1, ANXA2, AOX1, AP5M1, AP5Z1, APC, APIP, APOD, APOE, APP, APRT, APTX, AQP1, AQP4, AQP8, AQP9, AR, AREG, ARHGAP24, ARHGEF28, ARHGEF7, ARR3, ASCC1, ASCL1,
ASPM, ATAD3B, ATF5, ATG5, ATG7, ATM, ATN1, ATP1B2, ATP23, ATP2A2, ATRN, ATRX, AURKA, AURKB, AXL, AZIN2, B2M, B3GAT1, BAX, BCCIP, BCL2, BCL2L1, BCL6, BDH2, BDNF,
BECN1, BIRC5, BIRC7, BLCAP, BMI1, BMP1, BRAF, BRCA2, BRD2, BRINP1, BSG, BST2, BTRC, C2, C3, CA12, CA8, CA9, CACNA1F, CALCR, CALR, CAMTA1, CASP3, CASP9, CASR,
CAT, CAV1, CCDC88A, CCK, CCL14, CCL2, CCL5, CCN2, CCN3, CCND1, CCND2, CCNG2, CCNT1, CCR3, CCR5, CD160, CD200, CD24, CD248, CD28, CD34, CD40, CD44, CD46, CD47,
CD55, CD59, CD63, CD74, CD93, CD99, CDC14B, CDC20, CDC42, CDCA5, CDCA7L, CDH1, CDH11, CDK2, CDK4, CDK5, CDK5R1, CDK6, CDK9, CDKN1A, CDKN1B, CDKN2A, CDKN2B, CDKN3, CEP85L,
CETN2, CETN3, CHI3L1, CHPT1, CHST15, CIB1, CIC, CIITA, CITED4, CLU, CNP, CNR1, CNR2, CNTF, CNTN2, COL18A1, COL6A1, COX8A, CPE, CPEB1, CRABP2, CREB1, CRK, CRYAB, CS,
CSF2, CSF3, CSF3R, CST3, CSTB, CT55, CTH, CTNNA1, CTNNA3, CTNNB1, CTSD, CUL3, CX3CR1, CXADR, CXCL1, CXCL10, CXCL12, CXCL6, CXCL8, CXCR2, CXCR3, CXCR4, CYC1, CYP1B1, CYP2D6,
CYP4F3, CYSLTR1, DCTN6, DCX, DECR1, DES, DHDDS, DIAPH2, DIRAS1, DKK3, DLL3, DMBT1, DMXL1, DNASE1, DNM1L, DNMT1, DNMT3A, DNMT3B, DNPEP, DOK2, DRD1, DRD2, DSC3, DSTN, DUT,
DVL3, E2F1, E2F4, ECT2, EDN1, EDNRA, EDNRB, EFNB1, EFNB2, EGF, EGFR, EGLN3, EGR1, EIF3A, EIF4E, ELFN2, ELK1, EMC10, EMP3, ENPEP, ENPP1, EPAS1, EPHA2, EPHA8, EPHB2,
EPO, ERBB2, ERBB3, ERCC1, ESR1, ESR2, ETS1, EXO1, EXT1, EYA2, EZH1, EZH2, EZR, F2RL2, F3, FABP5, FABP7, FAS, FASLG, FASTK, FCN2, FEN1, FGF2, FGFR1, FGFR2,
FGFR3, FGFR4, FKTN, FLI1, FLII, FLT1, FMR1, FN1, FOCAD, FOLH1, FOS, FOSB, FOSL1, FOXM1, FOXP3, FPR2, FTH1, FUBP1, G3BP1, G6PD, GABPA, GADL1, GAP43, GAPDH, GAST,
GATA4, GATA6, GCHFR, GCLC, GDE1, GDNF, GEM, GFAP, GJA1, GLG1, GLI2, GLIPR1, GLS2, GNL3, GOLGA4, GOLPH3, GORASP1, GPR158, GPR162, GRAP2, GRIA1, GRIA2, GRM2, GRM3, GRM5,
GSK3B, GSN, GSTK1, GSTM1, GSTM3, GSTP1, GSTT1, H2AX, H3-3A, H3-3B, HAMP, HAS2, HDAC3, HDAC5, HDAC9, HELLS, HES1, HES5, HES6, HEY1, HEY2, HFE, HGF, HIF1A, HIPK2,
HJV, HLA-DRB4, HLA-G, HMGA1, HMGA2, HMMR, HMOX1, HNF1A, HOXA9, HOXB13, HOXD13, HOXD9, HPGDS, HPSE, HRAS, HRH1, HRK, HSPA14, HSPA5, HSPB1, HSPB2, HSPB3, HSPD1, HSPE1, HTR1B,
ICAM1, ID4, IDH1, IDH2, IFI27, IFI35, IFIT1, IFIT2, IFNB1, IFNG, IGF1, IGF1R, IGF2, IGFALS, IGFBP2, IGFBP3, IGFBP4, IGFBP5, IL12A, IL13, IL13RA2, IL17A, IL1A, IL1B, IL1RN,
IL4, IL4R, IL6, ILK, IMP3, ING1, ING4, IQGAP1, IRF7, ITGA5, ITGAV, ITIH4, IVNS1ABP, JAK2, JUN, JUNB, JUND, KAZALD1, KCNA5, KCNE1, KCNH2, KDR, KIAA1549, KIF14, KLF4,
KLF6, KLK6, KPNA2, KRAS, LAMP1, LATS1, LATS2, LDLR, LEF1, LEP, LGALS1, LGALS3, LGALS4, LGI1, LHX9, LIF, LMLN, LNPEP, LOC105375355, LOX, LPA, LPP, LRP1, LRRN2, LSM4,
LSP1, LTA, LZTR1, MACC1, MAP1LC3B, MAP2, MAP2K1, MAP2K7, MAP9, MAPK1, MAPK14, MAPK3, MAPK8, MARCKSL1, MATK, MATN2, MBP, MCL1, MCOLN2, MCPH1, MDK, MDM2, MDM4, MELK, MET,
METAP2, MFAP1, MGMT, MIB1, MINDY3, MIP, MKI67, MKNK1, MLC1, MLH1, MMP1, MMP14, MMP15, MMP16, MMP19, MMP2, MMP26, MMP3, MMP7, MMP9, MMRN1, MNAT1, MPST, MRC1, MRPL28,
MSH2, MSH3, MSH6, MSMB, MST1, MT-CO2, MT1A, MT1X, MT3, MTOR, MUC1, MVP, MXD1, MXD4, MXI1, MYB, MYBL1, MYC, MYCBP, MYCN, NANOG, NANOS3, NAP1L1, NAPSA, NAT2,
NBN, NCK1, NCOA1, NCOA3, NCOA6, NCR1, NDRG1, NDRG2, NEFL, NEIL3, NES, NEU1, NEURL1, NF1, NF2, NFATC3, NFE2L2, NFIA, NFIB, NFKB1, NGF, NGFR, NKX2-1, NKX2-2, NLRC4,
NLRP1, NME1, NOS1, NOS2, NOS3, NOTCH1, NOTCH2, NOVA1, NOX4, NPAS3, NPM1, NPPB, NPY, NR0B2, NR1D2, NR1I3, NR2F2, NRP1, NT5C, NT5C2, NTRK1, NTRK2, NUCLEOLIN, NUFIP2, NUP98,
NUSAP1, NXT1, OLIG2, OPN1SW, OPTN, OSM, P2RX3, P2RX4, P2RX7, P2RY1, P2RY11, P2RY12, P2RY2, P2RY6, PARP1, PAX3, PAX5, PAX6, PCDHGA11, PCNA, PDCD5, PDE3B, PDGFA, PDGFB, PDGFD,
PDGFRA, PDGFRB, PDIK1L, PDPN, PEA15, PEBP1, PECAM1, PFKFB3, PFKFB4, PGAM1, PGK1, PGR, PHF20, PHF3, PHGDH, PHLPP1, PID1, PIEZO1, PIK3CA, PIK3CB, PIK3CD, PIK3CG, PIK3R1, PIM1, PITX1,
PLA2G10, PLA2G1B, PLA2G2A, PLA2G4A, PLAAT4, PLAU, PLB1, PLCB1, PLD1, PLD2, PLEC, PLG, PLK5, PLP1, PMS2, PODXL, POLDIP2, PON1, POT1, POTEF, POU5F1, PPAN, PPAN-P2RY11, PPM1D, PPME1,
PPP1R13L, PPP1R1A, PPP1R2C, PRDM16, PRDX1, PRDX5, PRKAR1A, PRKCA, PRKDC, PRMT5, PRND, PRNP, PROM1, PROX1, PRPS1, PSD3, PSEN1, PSMA5, PSMD9, PTEN, PTGDS, PTGER3, PTGES, PTGS2, PTHLH,
PTK2, PTK2B, PTN, PTPN11, PTPN13, PTPN6, PTPRA, PTPRT, PTPRU, PTPRZ1, PTTG1, PXN, PYCARD, QKI, RAB23, RAB27B, RABGEF1, RAC1, RAC2, RAC3, RAD51, RAF1, RAP1A, RAPGEF4, RARB,
RASA1, RASD1, RASGRF1, RASL10A, RASSF1, RASSF10, RASSF5, RB1, RB1CC1, RBM10, RBM3, RBMX, RBP2, RECK, REG1A, RELA, RGCC, RGS2, RGS3, RGS4, RGS5, RGS6, RHOA, RICTOR, RIPK2,
RNF138, RNF19A, RNPEP, RO60, RORC, ROS1, RPLP0, RPS15, RPS6, RPSA, RTEL1, RTN4R, RUNX1, RUNX3, RYR2, S100A13, S100A4, S100A9, S100B, SAA1, SAA2, SATB1, SCARB2, SCG5, SDC4,
SDHA, SEMA3C, SEMA5A, SEMA6A, SENP1, SEPTIN2, SEPTIN4, SERPINA6, SERPINE1, SERPINE2, SESN2, SETD2, SETX, SFRP1, SGPL1, SH3BP4, SHC3, SIAH1, SIRPA, SIRT1, SIX1, SIX3, SKP2, SLC12A9, SLC16A3,
SLC16A4, SLC1A2, SLC25A3, SLC2A1, SLC2A3, SLC38A5, SLC5A2, SLC5A8, SLC6A12, SLC6A8, SLC7A5, SLCO6A1, SMARCA1, SMARCA2, SMARCA4, SMARCE1, SMN1, SMN2, SMUG1, SNCA, SNRPN, SNURF, SOCS1, SOCS3, SOD1,
SOD2, SOHLH1, SOS1, SOX10, SOX11, SOX2, SOX4, SP1, SPAG9, SPARC, SPAST, SPG7, SPHK1, SPHK2, SPINT2, SPP1, SRC, ST8SIA2, ST8SIA4, STARD13, STAT3, STAT5A, STAT5B, STAT6, STMN1,
STS, STX1A, SUB1, SULT2A1, SYT1, TAC1, TAC4, TACR1, TAFAZZIN, TANK, TARBP2, TAT, TBC1D9, TBX2, TBXA2R, TCF4, TCF7, TCF7L2, TEK, TERF2IP, TERT, TFAP2A, TFB1M, TFB2M, TFG,
TFR2, TFRC, TGFA, TGFB1, TGFB1I1, TGFBI, TICAM2, TIMP1, TIMP2, TIMP4, TLE2, TLR1, TLR2, TLR3, TLR6, TLR7, TLR9, TM7SF2, TMED7, TMED7-TICAM2, TMEM97, TMPRSS13, TNC, TNF, TNFRSF10A,
TNFRSF10B, TNFRSF11A, TNFRSF13C, TNFRSF1A, TNFRSF21, TNFRSF6B, TNFSF10, TNKS, TOP2A, TOP2B, TOP3A, TP53, TP73, TPM3, TPX2, TRAF3, TRH, TRIM13, TRPV1, TRPV4, TSC1, TSC2, TSC22D1, TSPO, TUBB3,
TUBGCP2, TUBGCP3, TWIST1, TXN, TYK2, UBE2C, UBE2N, UBQLN1, UCN, UHRF1, USP9X, VAV2, VCAM1, VCAN, VEGFA, VEGFB, VHL, VIM, VPS51, VTN, WIF1, WLS, WNK1, WNT5B, XK,
XRCC3, XRCC4, XRCC5, XYLT1, YAP1, YEATS4, YWHAZ, ZAP70, ZAR1, ZFP36, ZHX2, ZMIZ1, ZMYND10, ZNRD2

Gene set: Astrocytoma
A glial tumor of the brain or spinal cord showing astrocytic differentiation. It includes the following clinicopathological entities: pilocytic astrocytoma, diffuse astrocytoma, anaplastic astrocytoma, pleomorphic xanthoastrocytoma, subependymal giant cell astrocytoma, and glioblastoma.. Neoplasms of the brain and spinal cord derived from glial cells which vary from histologically benign forms to highly anaplastic and malignant tumors. Fibrillary astrocytomas are the most common type and may be classified in order of increasing malignancy (grades I through IV). In the first two decades of life, astrocytomas tend to originate in the cerebellar hemispheres; in adults, they most frequently arise in the cerebrum and frequently undergo malignant transformation (MeSH).|Neoplasms of the brain and spinal cord derived from glial cells which vary from histologically benign forms to highly anaplastic and malignant tumors. Fibrillary astrocytomas are the most common type and may be classified in order of increasing malignancy (grades I through IV). In the first two decades of life, astrocytomas tend to originate in the cerebellar hemispheres; in adults, they most frequently arise in the cerebrum and frequently undergo malignant transformation. (From Devita et al., Cancer: Principles and Practice of Oncology, 5th ed, pp2013-7; Holland et al., Cancer Medicine, 3d ed, p1082) (Experimental Factor Ontology, EFO_0000272)
Link: https://www.disgenet.org/browser/0/1/0/C1314694
